# U6 snRNP

Organism: Schizosaccharomyces pombe
Source: Gene Ontology annotations
Aspect: cellular component
Evidence codes: EXP inferred from experiment; IBA biological aspect of ancestor; IEA electronic annotation

A ribonucleoprotein complex that contains small nuclear RNA U6, the Lsm2-8 heptameric ring complex, as well as several proteins that are unique to the U6 snRNP, most of which remain associated with the U6 snRNA both while the U6 snRNP is free or assembled into the U4/U6 snRNP or into a series of spliceosomal complexes.

Genes annotated directly (8):
- lsm8 (U6 snRNP-associated protein Lsm8): part of, EXP PMID:32518066; IEA; IBA
- lsm4 (U6 snRNP-associated protein Lsm4): part of, EXP PMID:32518066; IBA
- lsm2 (U6 snRNP-associated core protein): part of, EXP PMID:32518066; IBA; IEA
- lsm6 (U6 snRNP-associated protein Lsm6): part of, EXP PMID:32518066; IBA
- lsm3 (U6 snRNP-associated protein Lsm3): part of, EXP PMID:32518066
- lsm5 (U6 snRNP-associated protein Lsm5): part of, EXP PMID:32518066; IBA; IEA
- prp24 (RNA-binding protein Prp24): part of, EXP PMID:32518066; IEA
- lsm7 (U6 snRNP-associated protein Lsm7): part of, EXP PMID:32518066; IBA

Identifier: GO:0005688
Synonyms: snRNP U6
Parent terms: is a spliceosomal snRNP complex
